negative regulation of tubulin deacetylation
Homo sapiens, Gene Ontology annotations

Any process that stops, prevents or reduces the frequency, rate or extent of tubulin deacetylation.

Identifier: GO:1904428
Synonyms: down regulation of tubulin deacetylation; down-regulation of tubulin deacetylation; downregulation of tubulin deacetylation
Parent terms: is a negative regulation of protein modification process; is a regulation of tubulin deacetylation
Regulates: negatively regulates tubulin deacetylation
Aspect: biological process
Evidence codes: IDA direct assay; IEA electronic annotation; IMP mutant phenotype

Genes annotated directly (3):
- BEX4 (brain expressed X-linked 4): involved in, IMP PMID:27512957
- TPPP (tubulin polymerization promoting protein): involved in, IDA PMID:20308065; IDA PMID:23093407
- FRY (FRY microtubule binding protein): involved in, IEA
